# positive regulation of CD40 signaling pathway

Organism: Sus scrofa
Source: Gene Ontology annotations
Aspect: biological process
Evidence codes: IEA electronic annotation

Any process that activates or increases the frequency, rate or extent of signaling via the CD40 signaling pathway.

Genes annotated directly (1):
- TREM2 (triggering receptor expressed on myeloid cells 2): involved in, IEA

Identifier: GO:2000350
Synonyms: positive regulation of CD40 signalling pathway
Parent terms: is a positive regulation of signal transduction; is a regulation of CD40 signaling pathway
Regulates: positively regulates CD40 signaling pathway
